Organism: Homo sapiens
Source: DSigDB
Evidence: ChEMBL activity

Targets (4):
- APEX1 (apurinic/apyrimidinic endodeoxyribonuclease 1): Potency 7943.3 nM; Potency 8912.5 nM
- RECQL (RecQ like helicase): Potency 12589.3 nM; Potency 31622.8 nM
- TDP1 (tyrosyl-DNA phosphodiesterase 1): Potency 25118.9 nM; Potency 19952.6 nM
- KAT2A (lysine acetyltransferase 2A): Potency 31622.8 nM

Compound: Avobenzone
